TBX20 (T-box transcription factor 20)
Homo sapiens, ChEA3 tissue library, ovary

Content: genes co-expressed with the factor in samples of this tissue

Co-expressed genes (300):
RNGTT, ANAPC1, DPY19L2P1, BMS1, DIAPH3, PRAMEF14, RSPH10B2, TRIM51HP, IMPA1, CIP2A, RSPH10B, ANO4, RALYL, FSIP1, PRAMEF34P, ANKRD18B, ZNF804A, MYO5BP2, RNF17, RXFP2, GPR156, RTTN, SLC25A24P1, OR10A6, AUNIP,
RP11-241F15.1, BORA, POLR3B, ADGRE1, PPP1R36, KCNU1, CEP170P1, POP1, OR7E4P, BBS7, GYPE, RPL23AP53, CNTD1, FKBP6, PRSS3P2, RP11-1281K21.1, ITPRID1, SYCP1, BP-21264C1.1, ANKRD18A, GML, ELAVL2, TAF7L, NPIPB8, OR2B6,
PSG7, VPS13A, TRBV29-1, SLC10A5, EFCAB5, NF1P9, XAGE1B, WDR36, SUGT1P1, KLHL1, MYH13, ATP11C, ABCC13, MALRD1, NLGN1, PGLYRP3, SMG1P2, RGS7BP, PNLIPRP2, GTF2H2B, MYBL1, PLK4, ERCC6L, WASHC2C, SUN5,
CTAGE1, ABCC12, AFP, SRP68P3, SLC5A4, SYCP2L, SPMIP4, ARHGEF33, KHDRBS2, NBPF4, AC005488.11, BCLAF1P2, AC243790.1, RGPD6, RP11-585F1.6, REXO1L6P, TPP2, MEIOC, ANKRD20A2P, ZNG1E, WDHD1, C9orf43, UTP20, SPDYE7P, RAD21L1,
OR1J2, WASHC2A, NCAN, ACSBG2, ELP1, AC108938.3, TRIM49B, OR7E37P, OR7A5, AC093616.4, C12orf42, SLC8A3, RP11-114F3.2, MCOLN2, TRPM1, HSPD1P1, SMG1P6, OR9G3P, OR2L3, BMS1P16, OR5AR1, EFCAB8, RP11-632K20.2, CNTNAP3P2, CTB-134H23.2,
CH17-164J11.1, CCDC73, ZNF705EP, ANKRD20A9P, TRIM49, PTPRD, CH17-262O2.2, GOLGA8UP, SLITRK2, KIR2DL2, CNBD1, OR10D4P, OR56B4, OR14I1, KRTAP21-2, NUTM1, NPIPB1P, PROSER1, RP11-454P7.1, ZNF705B, OR6N2, GJA10, MTCYBP3, DEFB107A, AC073135.3,
XAGE1A, OR7E145P, AP000648.3, FRG2EP, ITGB1BP2, NAA16, AP000445.2, OR51F1, KRT39, ANAPC1P1, FNDC7, ANKRD30B, EPHB1, PARG, CTD-2313N18.8, NF1P7, BTG4, ODAD2, OR8H2, DGKK, RP4-801G22.3, OR8U3, POLR3G, NXF5, PNLIP,
OR4G1P, MEP1B, NBPF1, MSH4, ST13P12, SACS, INTS4P2, AC109829.1, SH3GL2, HSF5, HORMAD2, FAM106DP, UMOD, ZNF705CP, RP11-216M21.8, SPDYE1, MS4A18, KIR2DP1, SLC22A24, RP11-114H24.2, ULK4P2, OR2L2, CLCA3P, SATB2, DEFB108E,
OR51M1, AC240274.1, SPATA31A3, TRIM51CP, OR1A1, C1orf105, OR52B6, EDA2R, OR6K2, PSG11, MS4A12, BPI, RP11-56P9.11, AC083899.3, SMR3B, OR4D1, NXF4, BMS1P4, RP11-707M1.9, ZNF840P, HNRNPA3P5, MMP27, OR8H3, HNRNPKP4, CH17-260O16.1,
OR2M4, FSHB, PRAMEF15, TAF5, GHRHR, AC079395.1, BMS1P9, RP11-163O19.16, VAMP7, OR5B17, DEFB116, NOC3L, KRTAP21-1, INTS4P1, POTEB, CH17-132F21.4, CTD-2132H18.5, CFAP141, DEFB119, GLYATL1B, OR5M13P, DEFB107B, PPFIA2, OR5B2, POM121L2,
OR1F2P, PRAMEF22, OR7E1P, RP11-51L5.4, BMS1P13, OR52B1P, CUBNP3, CCDC175, TRIM51BP, HNRNPCL3, AC004980.8, TRIM49C, LCE6A, SPDYE4, OR2L5, OR6Y1, CCDC196, PSG8, LRIT3, TRIM43B, ZNF285CP, OR10D3, SPATA31A1, ZNF734P, TRIM77BP,
ANGPTL5, PRAMEF30P, ZNF658B, KIR3DL2, MUSK, SPDYE22P, ABCA13, OR4K15, UBTFL1, OR2M2, BMS1P15, TPTE2P1, OR2T27, CXorf51B, DEFB108B, RP11-119D9.4, SMR3A, OR4K8P, C2orf78, TRIM64DP, PRAMEF20, GPX5, RP11-439M15.1, GOLGA6D, OR4D10
